Organism: Rattus norvegicus
Source: Rat Genome Database disease ontology annotations
Further genes annotated only to more specific terms: 4147
Evidence codes: IEP expression pattern; ISO sequence orthology

Genes annotated directly (306):
- Abca1: ISO from CTD PMID:22294766
- Abca12: ISO from CTD PMID:22294766
- Abca13: ISO from CTD PMID:22294766
- Abca3: ISO from CTD PMID:22294766
- Abca4: ISO from CTD PMID:22294766
- Abca5: ISO from CTD PMID:22294766
- Abca6: ISO from CTD PMID:22294766
- Abca8: ISO from CTD PMID:22294766
- Abca8a: ISO from CTD PMID:22294766
- Abca9 (ATP binding cassette subfamily A member 9): ISO from CTD PMID:22294766
- Abcb10: ISO from CTD PMID:22294766
- Abcb11: ISO from CTD PMID:22294766
- Abcb1a: ISO from CTD PMID:22294766
- Abcb4: ISO from CTD PMID:22294766
- Abcb5: ISO from CTD PMID:22294766
- Abcb6: ISO from CTD PMID:22294766
- Abcc1: ISO from CTD PMID:22294766
- Abcc2: ISO from CTD PMID:22294766
- Abcc3: ISO from CTD PMID:22294766
- Abcc4: ISO from CTD PMID:22294766
- Abcc5: ISO from CTD PMID:22294766
- Abcc6: ISO from CTD PMID:22294766
- Abcc8: ISO from CTD PMID:22294766
- Abcd2: ISO from CTD PMID:22294766
- Abcd3: ISO from CTD PMID:22294766
- Abcd4: ISO from CTD PMID:22294766
- Abce1 (ATP binding cassette subfamily E member 1): ISO from CTD PMID:22294766; ISO PMID:22294766
- Abcg1: ISO from CTD PMID:22294766
- Abcg2: ISO from CTD PMID:21544799
- Ache: ISO from CTD PMID:31004929
- Ackr3: ISO from CTD PMID:22180778
- Akr1b10 (aldo-keto reductase family 1 member B10): ISO from CTD PMID:17597105
- Akt1: ISO from CTD; ISO PMID:18955974
- Alb: disease progression, ISO PMID:16965244
- Aldh2: ISO from CTD PMID:16332725
- Amacr: ISO from CTD PMID:17684125
- Anp32a (acidic nuclear phosphoprotein 32 family member A): ISO from CTD PMID:25944804
- Apc (APC regulator of WNT signaling pathway): ISO from CTD PMID:12907644; ISO from GAD PMID:15118671; ISO PMID:18432252
- Apc2: ISO from CTD PMID:18507500
- Arid1a: ISO from CTD PMID:27941798
- Arnt: ISO from CTD PMID:21081473
- Atox1: ISO from CTD PMID:31961892
- Atp7b: ISO from CTD PMID:19296535
- Aurka: ISO from CTD PMID:24976383
- Axin1 (axin 1): ISO PMID:18432252
- Axin2: ISO from CTD; ISO PMID:18432252
- Bcl2 (BCL2, apoptosis regulator): ISO from CTD PMID:18949393
- Birc5: ISO from CTD PMID:16364925
- Bmp2: ISO from CTD PMID:30510241
- Bmp4: ISO from CTD PMID:19011631
- Boc: ISO from CTD PMID:30510241
- Boll: ISO from CTD PMID:17892325
- Braf: ISO PMID:18098337; ISO from CTD PMID:18718023
- Ca12 (carbonic anhydrase 12): ISO PMID:15849821
- Cables1: ISO from CTD PMID:17982127
- Cabyr (calcium binding tyrosine phosphorylation regulated): ISO from CTD PMID:17892325
- Cacul1: ISO from CTD PMID:25944804
- Calcoco2: ISO from CTD PMID:25944804
- Calr: ISO from CTD PMID:17187072
- Casp8: ISO from CTD PMID:17450141
- Cbx5: ISO from CTD PMID:25944804
- Ccl20: treatment, ISO PMID:14500387
- Ccnd2: ISO from CTD PMID:30510241
- Ccr5: ISO from CTD PMID:35072892
- Cd109: ISO from CTD PMID:18507500
- Cd226: ISO from CTD PMID:16015041
- Cd9: ISO from CTD PMID:24836286
- Cdh1: ISO from CTD PMID:10072428
- Cdh22: ISO from CTD PMID:25944804
- Cdh5 (cadherin 5): ISO from CTD PMID:18507500
- Cdh7: ISO from CTD PMID:16015041
- Cdkn2a: ISO from CTD PMID:31004929
- Cftr: ISO from CTD PMID:22294766
- Chd1: ISO from CTD PMID:30510241
- Chd5: ISO from CTD PMID:21278247
- Chek2: ISO from CTD PMID:12690581
- Cnppd1: ISO from CTD PMID:25944804
- Col7a1: ISO from CTD PMID:18507500
- Csf2: ISO from CTD PMID:15289873
- Ctbp1: ISO from CTD PMID:17028196
- Ctnnb1: ISO from CTD PMID:10965019; ISO PMID:18432252
- Cyp1a2: ISO from CTD PMID:21081473
- Cyp1b1: ISO from CTD PMID:20878130
- Dact1: ISO from CTD PMID:30510241
- Dcc: ISO from CTD PMID:15365072
- Dclk1: ISO from CTD PMID:23202126
- Dhfr: ISO from CTD PMID:15814641
- Dnmt1: treatment, IEP PMID:23717604
- Dnmt3b: susceptibility, ISO PMID:18662374; ISO PMID:19843671
- Donson: ISO from CTD PMID:25944804
- Dot1l: ISO from CTD PMID:31888761
- Dpagt1 (dolichyl-phosphate N-acetylglucosaminephosphotransferase 1): ISO from CTD PMID:25944804
- Dpyd: ISO from CTD PMID:15222106
- Efemp1: ISO from CTD PMID:17892325
- Egfr: ISO from CTD PMID:17575224
- Ehmt2: susceptibility, ISO PMID:19843671
- Eif3h: ISO from CTD PMID:18372905
- Epha1 (Eph receptor A1): ISO from CTD PMID:19277044
- Ercc1 (ERCC excision repair 1, endonuclease non-catalytic subunit): severity, ISO PMID:16144923 | susceptibility, ISO PMID:24531312
- Ercc2: ISO from CTD PMID:18267032
- Ercc5 (ERCC excision repair 5, endonuclease): ISO from CTD PMID:34182385
- Esr2: ISO from CTD PMID:15954165
- Etv1: ISO from CTD PMID:30224643
- Evl: ISO from CTD PMID:18507500
- Exo1: ISO from CTD PMID:17656264
- Eya4: ISO from CTD PMID:21278247
- F7: severity, ISO PMID:22166631
- Fads1: ISO from CTD PMID:24836286
- Fads2: ISO from CTD PMID:24836286
- Fat1 (FAT atypical cadherin 1): ISO from CTD PMID:23354438
- Fbln2: ISO from CTD PMID:17892325
- Fbn2: ISO from CTD PMID:21278247
- Fen1: ISO from CTD PMID:24836286
- Fhl3 (four and a half LIM domains 3): ISO from CTD PMID:30510241
- Flnc: ISO from CTD PMID:21278247
- Fos: treatment, ISO PMID:11481418; ISO PMID:9781601
- Foxl2: ISO from CTD PMID:17892325
- Fpgs: ISO from CTD PMID:15814641
- Gapdh (glyceraldehyde-3-phosphate dehydrogenase): ISO from CTD PMID:25944804
- Gata4 (GATA binding protein 4): ISO from CTD PMID:19509152
- Gata5: ISO from CTD PMID:19509152
- Ggh: ISO from CTD PMID:15814641
- Gnb4: ISO from CTD PMID:17892325
- Gnb5: ISO from CTD PMID:25944804
- Gpnmb: ISO from CTD PMID:18507500
- Gpx4: ISO from CTD PMID:18850177
- Grem1: ISO from CTD PMID:18084292
- Grid1: ISO from CTD PMID:21278247
- Grin2a: ISO from CTD PMID:17922030
- Gstm1: ISO from CTD PMID:20878130 | susceptibility, ISO PMID:23946381
- Gstm5: ISO from CTD PMID:17892325
- Gucy1a2: ISO from CTD PMID:18507500
- Gucy2c: ISO from CTD PMID:17155897
- Hapln1: ISO from CTD PMID:21278247
- Hhip: ISO from CTD PMID:30510241
- Hnrnpa1: ISO PMID:21194727
- Hnrnph1: severity, ISO PMID:21194727
- Hoxd1: ISO from CTD PMID:17892325
- Hoxd9: ISO from CTD PMID:26075790
- Icam5: ISO from CTD PMID:18507500
- Ifna1: ISO from CTD PMID:15289873
- Igf2: ISO from CTD PMID:12637750
- Igfbp3: ISO from CTD PMID:21278247
- Il21: ISO PMID:28483840
- Il6: treatment, IEP PMID:31666482
- Il6st: ISO from CTD PMID:19223499
- Ing4: ISO from CTD PMID:27806345
- Ipp: ISO from CTD PMID:25944804
- Jph3: ISO from CTD PMID:17892325
- Kdm2a: ISO from CTD PMID:25944804
- Kdm4b (lysine demethylase 4B): severity, ISO PMID:22345654
- Kdm5b: severity, ISO PMID:23354547
- Kdr: ISO from CTD PMID:20346928
- Klf2: ISO from CTD PMID:30510241
- Klf5 (KLF transcription factor 5): ISO from CTD PMID:30510241
- Kras (KRAS proto-oncogene, GTPase): ISO from CTD PMID:20565773; ISO PMID:23640097; ISO PMID:25280562
- Lama1: ISO from CTD PMID:21278247
- Lgr5: ISO from CTD PMID:25280562
- Lgr6: ISO from CTD PMID:18507500
- Lpar1: ISO from CTD PMID:30510241
- Lrrc3b: ISO from CTD PMID:18815942
- Ly96: ISO from CTD PMID:22180778
- Maf: ISO from CTD PMID:30510241
- Mapk1: ISO PMID:10323886
- Mapk3 (mitogen activated protein kinase 3): ISO PMID:10323886
- Mbd4: severity, ISO PMID:18097604 | susceptibility, ISO PMID:19469655
- Met: ISO PMID:9815967
- Mir106b: ISO from CTD PMID:22510560
- Mir130b: ISO from CTD PMID:22510560
- Mir20a: ISO PMID:30589041
- Mir26b: ISO from CTD PMID:23922874
- Mir346: ISO from CTD PMID:34773443
- Mir93: ISO from CTD PMID:22510560
- Mki67: ISO from CTD PMID:12645814
- Mlh1 (mutL homolog 1): ISO PMID:11900875; ISO from CTD PMID:18497967
- Mlh3: ISO from CTD PMID:17656264
- Mmp1: ISO from CTD PMID:23548910 | severity, ISO PMID:11489811
- Mmp2: ISO from CTD PMID:18507500 | treatment, IEP PMID:23149858
- Mmp3: susceptibility, ISO PMID:17125518
- Mmp9: treatment, IEP PMID:23149858
- Msh2: ISO PMID:11900875; ISO from CTD PMID:18949393
- Msh6 (mutS homolog 6): ISO PMID:11900875
- Mtdh (metadherin): ISO from CTD PMID:29315995
- Mthfr: ISO from CTD PMID:15608557
- Mtrr: ISO from CTD PMID:16985020
- Mug6: ISO from CTD PMID:21278247
- Myc: ISO from CTD PMID:30510241
- Nampt: ISO from CTD PMID:23922874
- Nap1l1: ISO PMID:12384809
- Neurl1: ISO from CTD PMID:17892325
- Nme1: ISO from CTD PMID:15814641
- Nme2: ISO from CTD PMID:15814641
- Nqo1: ISO from CTD PMID:20593958
- Nr4a2: ISO from CTD PMID:16293616
- Nrcam (neuronal cell adhesion molecule): ISO from CTD PMID:18507500
- Nt5c (5', 3'-nucleotidase, cytosolic): ISO from CTD PMID:15814641
- Ntng1: ISO from CTD PMID:21278247
- Nusap1: ISO from CTD PMID:25944804
- Nxn: ISO from CTD PMID:24836286
- Odc1: ISO from CTD PMID:21930798
- Paip2: ISO from CTD PMID:25944804
- Parp1 (poly (ADP-ribose) polymerase 1): ISO from CTD PMID:27694308
- Pax8: ISO from CTD PMID:26075790
- Pdcd1: IEP PMID:24165459
- Pecam1: ISO PMID:21702037
- Pgm1: ISO from CTD PMID:25944804
- Pheta1 (PH domain containing endocytic trafficking adaptor 1): ISO from CTD PMID:25944804
- Pik3cg: ISO PMID:20004201
- Pik3r3: ISO PMID:21978709
- Pla2g2a: ISO from CTD | susceptibility, ISO PMID:7781071
- Pmm2: ISO from CTD PMID:25944804
- Pms1: ISO PMID:11900875
- Pms2 (PMS1 homolog 2, mismatch repair system component): ISO PMID:11900875
- Pold1: ISO from CTD PMID:23263490; ISO PMID:30086056
- Pold3: ISO from CTD PMID:22634755
- Pole: ISO from CTD PMID:23263490; ISO PMID:30086056
- Pon1: ISO from CTD PMID:31004929
- Postn: ISO from CTD PMID:15731169
- Pparg: ISO from CTD PMID:16489531
- Ppm1e: ISO from CTD PMID:21278247
- Ppox: ISO from CTD PMID:25944804
- Ppp1r14a: ISO from CTD PMID:17892325
- Ppp1r9b: severity, ISO PMID:23729363
- Prkcb: ISO from CTD PMID:7705931
- Prkce: ISO from CTD PMID:7705931
- Prkd1: ISO from CTD PMID:21278247
- Prom1: ISO from CTD PMID:18829568
- Ptgs2: ISO from CTD PMID:10485483
- Ptprd: ISO from CTD PMID:18507500
- Pycard: ISO from CTD PMID:17986858
- Rasl11a: ISO from CTD PMID:30224643
- Rbm38: ISO from CTD PMID:34453780
- Ret: ISO from CTD PMID:18507500
- Rhpn2: ISO from CTD PMID:19011631
- Rnf182: ISO from CTD PMID:18507500
- Rnf43: ISO from CTD PMID:25344691
- Rrm2: ISO from CTD PMID:15814641
- Runx3: ISO PMID:16080503
- Satb2: ISO from CTD PMID:30510241
- Scg5: ISO from CTD PMID:18084292
- Selenbp1: ISO from CTD PMID:18435490
- Selenop (selenoprotein P): ISO from CTD PMID:18483336
- Serpinb5: ISO from CTD PMID:16331619
- Sesn2: ISO from CTD PMID:31054940
- Sfrp1: ISO from CTD PMID:17923031
- Sfrp2 (secreted frizzled-related protein 2): ISO from CTD PMID:17923031
- Sfrp4: ISO from CTD PMID:17923031
- Sfrp5: ISO from CTD PMID:17923031
- Sfxn1: ISO from CTD PMID:25944804
- Sh3tc1: ISO from CTD PMID:21278247
- Slc19a1: ISO from CTD PMID:16963246
- Slc22a15: ISO from CTD PMID:21278247
- Slco2a1: ISO from CTD PMID:30510241
- Smad3: ISO from CTD PMID:30510241
- Smad4: ISO from CTD PMID:16144935
- Smad7: ISO from CTD PMID:17934461
- Smad9: ISO from CTD PMID:30510241
- Snrpf: ISO PMID:23799036
- Sod2: ISO from CTD PMID:10853026 | onset, ISO PMID:11836586
- Sox17: ISO from CTD PMID:18413743
- Sp1: ISO from CTD PMID:35072892
- Sparc: ISO from CTD PMID:18458674
- Spint1 (serine peptidase inhibitor, Kunitz type 1): ISO PMID:16820046
- Stard8: ISO from CTD PMID:18507500
- Stip1 (stress-induced phosphoprotein 1): ISO from CTD PMID:33766539
- Strap: ISO from CTD PMID:15720808
- Sult1a1: onset, ISO PMID:11692076
- Sult2b1: ISO from CTD PMID:29766219
- Syne1: ISO from CTD PMID:18507500
- Tcerg1l: ISO from CTD PMID:21278247
- Tcf7l2: ISO from CTD PMID:21892161
- Tcn2: ISO from CTD PMID:17389618
- Tet2: ISO from CTD PMID:30510241
- Tfpi2: ISO from CTD PMID:19435926
- Tfrc: ISO from CTD PMID:16111806
- Tgfb1 (transforming growth factor, beta 1): ISO from CTD PMID:24836286
- Tgfb2: ISO PMID:22532293
- Tgfbr1: ISO from CTD PMID:18703712
- Tk1: ISO from CTD PMID:15814641
- Tlr2: ISO from CTD PMID:16879199
- Tlr4: ISO from CTD PMID:16879199
- Tmem238l: ISO from CTD PMID:30510241
- Tnf: ISO from CTD PMID:23431386
- Tnfsf10: ISO from CTD PMID:17273769
- Tnfsf13: ISO from CTD PMID:18423122
- Tp53: ISO from ClinVar PMID:10089074; ISO from CTD PMID:12645814; ISO from GAD PMID:15118671; 4 more
- Tp63: ISO from CTD PMID:15875781
- Trim28: ISO from CTD PMID:30510241
- Trpm7 (transient receptor potential cation channel, subfamily M, member 7): ISO from CTD PMID:17823441
- Txnrd1: ISO from CTD PMID:18483336
- Tymp (thymidine phosphorylase): ISO from CTD PMID:15706408
- Tyms: IEP PMID:10523711; ISO from CTD PMID:15222106
- Umps: ISO from CTD PMID:15814641
- Ung: ISO from CTD PMID:15814641
- Vti1a: ISO from CTD PMID:21892161
- Wif1: ISO from CTD PMID:17923031
- Xaf1: ISO from CTD PMID:17570219
- Yap1: ISO from CTD PMID:30510241
- Zfas1 (ZNFX1 antisense RNA 1): ISO from CTD PMID:35072892
- Zfp292: ISO from CTD PMID:25559195
- Zfp367: ISO from CTD PMID:34351699
- Zfp36l2: ISO from CTD PMID:25944804
- Zfp74: ISO from CTD PMID:21278247
- Zkscan3: ISO from CTD PMID:18519692
- Zmiz1: ISO from CTD PMID:24836286
- Zyx: ISO from CTD PMID:30697742

Genes annotated directly: ISO from CTD (17):
Pik3ca Ptpn12 Dlc1 Nras Fgfr3 Ccnd1 Ptprj Bax Bub1 Ep300 Bub1b Pdgfrl Galnt12 Src Rad54b Mcc Flcn

Shown not to apply (1):
- Gstm1 : no association, ISO PMID:8824506

Disease: Colorectal Neoplasms
Tumors or cancer of the COLON or the RECTUM or both. Risk factors for colorectal cancer include chronic ULCERATIVE COLITIS; FAMILIAL POLYPOSIS COLI; exposure to ASBESTOS; and irradiation of the CERVIX UTERI.
Identifier: DOID:9008443
Synonyms: colorectal neoplasm; colorectal tumor; colorectal tumors
Parent terms: is a rectal disease; is a colonic disease; is a Intestinal Neoplasms
Child terms with annotated genes: familial adenomatous polyposis (36); colorectal adenoma (28); mismatch repair cancer syndrome (13); rectal benign neoplasm (18); Lynch syndrome (61); Colonic Neoplasms (3354); colorectal cancer (4194)
